Organism: Homo sapiens
Source: MSigDB 2026.2.Hs, GO biological process

Members (7):
AIF1 MIR152 MIR195 MIR205 PTGS2 RGCC ROCK2

Gene list: GOBP_FIBROBLAST_GROWTH_FACTOR_PRODUCTION
fibroblast growth factor production
Exact source: GO:0090269
